Transcription factor: Gli2 (GLI-Kruppel family member GLI2)
Species: Mus musculus
Database: TFLink, small- and large-scale evidence

Targets (586):
Dhx36, Cyp4a14, Igkv16-104, Dlg1, Rps10, Ncoa6, Srpk2, Tsc22d2, Myh2, Ptpn12, Scfd2, Umod, Met, Seh1l, Speer4d, Or10ag52, Vmn1r197, Tmem39a, Ilf2, Or1l4b, Stx18, Hist1h2ap, Arhgef1, Tmem45a, Bcas3,
Or4c11c, R3hcc1, P2ry1, Hsp90ab1, Tsga13, Fam219a, Atp2c1, Myocd, Camk2d, Acp6, Hnrnpu, Or10al6, Usp9x, Ighv3-8, Plb1, Svopl, Postn, Grn, Pax6, Rab6a, Or4c115, Rcor3, Tg, 1700064H15Rik, Zw10,
Hes1, H2ac8, Areg, Mrpl12, Or5m9, H2ac22, H2ac13, Gramd1b, Oasl1, Cipc, Huwe1, Dtwd1, Luc7l3, Zfp787, Fn1, H2ac7, Sfi1, Vmn1r196, Tcf4, Lamp5, Atn1, Sema6d, Tln2, Slc5a9, Pkn1,
Abi2, Polr3c, Foxe1, Pcbp2, Serpine2, Or5p59, Ralgds, Gli1, Mphosph8, Igkv4-74, Zfp988, Nol4, Abcb1b, Ssbp2, Mtnd3, Asb4, Scmh1, Slc13a1, Esd, Lpcat1, Qtrt2, Bccip, Septin2, Pemt, Tti2,
Trappc2, Parp2, Phactr4, Mycbpap, Cenpi, Aopep, Senp1, Rasal2, Pcdhb16, Plch1, 9130213A22Rik, Ddit4, Cds2, Or5m3, Mucl2, Arhgef15, Or8b3, Gm128, Clasp2, Foxp1, Rpl18, Shh, Vmn2r67, Pomgnt1, Or51b6,
Zfp950, Mat2a, Inpp5k, Ftsj3, Vmn2r19, Ccdc107, Ang, Ube2h, Fignl2, Dhrs3, Ckap5, Zfp46, Slc6a2, Pam, Kif18a, Rnf170, Rbm25, Akap1, Bspry, Rgl1, Exo1, Cfap20dc, Gm10715, Gm10985, Alyref2,
Shkbp1, Iglc3, Pfdn5, Gm17535, Mtnd5, Gm11168, St6gal1, Zfp148, Abcg2, Scd1, Zfp142, Nsrp1, Gigyf2, Ghrh, C1qbp, Epb41l4b, Tut4, Ktn1, Col28a1, Atg101, Sox8, Tmem87b, L3mbtl2, Mid1, Smg6,
Orc3, Myo15b, Tp63, Gm42543, Mettl26, Eda, Nfic, Fbxo31, Atf7, Nek4, Tatdn3, Cdk4, Pskh1, Slc35f1, Lin28a, Unc13a, Rnf146, Rc3h1, Clec12a, Mbd3l1, Kif11, Krt31, Sowaha, Kcnip4, Rdm1,
Mroh2a, Raph1, Pnpla8, H2bc3, Casp2, Vmn1r74, E2f7, Adamtsl1, Zfp523, Sox4, Acsl1, Igkv19-93, H2ac23, Rangrf, Dux, Ncbp3, Khsrp, 4930447A16Rik, Or4a70, Eif4g2, Slc29a1, Gm10719, Iffo2, Zfp998, Calm2,
Nxf1, Tnpo1, Flvcr1, Ankrd44, Csgalnact2, Or1e23, Ercc6l2, Fndc3a, Otogl, Lgals1, Arhgef2, Serpinc1, Ssrp1, Ociad1, Chil5, Noxred1, Gtf2h3, Ifitm5, Gpn3, Plekhg2, Arl14ep, Ugt1a5, Bdh1, Map4k4, Prpf3,
Aasdh, Inpp4b, Mettl18, Ppp6r3, Rps27l, Rbms1, Ptch1, 4930595D18Rik, Txnl4a, Nlrp9c, Glyat, Pcnp, St8sia1, Gm10721, Nfatc2ip, Myf5, Asb3, Sacm1l, Or8j3, Gm13889, Ctnna3, Tnpo3, Fgf15, Dnase1l3, Npm1,
Grxcr2, Shroom3, Slc10a3, Lrrc7, Tex14, Edem3, Or5d38, Syncrip, Rbmx, Capza2, Zfp267, Or5ar1, Stat6, Trak2, Rbm5, Tas2r125, Gpr153, Ahctf1, Gpt2, Nectin3, Luc7l2, Lrrcc1, Ndel1, Etl4, Fkbp8,
Hc, Mynn, Vmn2r124, Ensa, Or6c68, Agbl4, Vangl1, Or5t18, Cyp2c38, Rexo5, Ube2k, Polr2f, Samm50, Gm20481, Or8k28, Lsm4, Reln, Dpyd, Fpr-rs7, Ano5, Spata31e2, D7Ertd443e, Rnase4, Erc1, Knl1,
Gimd1, Mmp12, Bmp2, Arhgap6, Shf, Pan3, Mdc1, Flad1, Or6c206, Rere, Cntn6, Gpr35, Pik3r3, Mtnd4, Nutm1, Prl6a1, Polr1has, Coil, Tbl1xr1, Trim24, Mtnd4l, Ighv1-67, Ptch2, 1700006A11Rik, Trim39,
Rnf115, H2ac4, Gm20715, Abhd2, H2bc18, Arhgap31, Mtnd1, Zfp788, Grcc10, Wbp4, Mtrf1, Ube2z, Zkscan2, Mtus2, Gtf3c6, Or5t9, Virma, Rpgrip1, Aloxe3, Mtnd2, Or8c8, Il15ra, Calcrl, Vps50, Vstm2l,
Egfem1, Bub1b, Ercc1, Tia1, Tmcc3, Mak, Tcaf2, Hpca, Hnrnpdl, Ccr9, Ndufs7, Gas7, H1f3, Slc22a21, Or2q1, Mrpl32, Smok2a, Prkacb, Pax3, Sclt1, Slc25a40, Prkci, Lta4h, Ppp1cb, Hsh2d,
Ccr1, Tph2, Atp13a4, Gm10720, Taf8, Tmprss7, Rgs22, Epyc, Gm10663, Evi5l, Rnh1, Ift46, Tceal3, Chek2, Opn1sw, H2ac11, Zfp36l1, Dusp16, Iigp1c, Tmem94, Hrob, Glb1l, Nrdc, Mrps18a, Traj2,
Mtnd6, Agbl5, Rab21, Med12, Atxn2, Or10aa3, Carmil1, Zkscan3, B4gat1, Fmc1, Tomm34, Ino80d, Egr2, Ripor2, Rxylt1, Tbc1d16, Ptprn, Klhl5, Pln, Vsig10, Pik3cg, Dusp26, Gm21738, Sqor, Nprl3,
Ppp2r5d, Iglc4, Or14a257, Plxna4, Esr1, Ppp2r5a, Mvb12b, Rab11a, C2cd3, Zfp426, Prame62, Acot12, Pkn2, Ckb, Or7h8, A130057D12Rik, Pafah1b1, Grm7, Or4g17, Tmem223, Cdh12, Wtap, Smarcc2, Eef2k, Hspa8,
Prpf40a, Rps29, Mtco1, Poldip3, Vmn2r24, Calm1, Nr2c2, Polg, Hyal4, H4c1, Osbp, H1f2, Nr2e3, Opcml, Lasp1, Ppil4, Baz1b, Srebf1, Zeb1, Vmn2r8, Polr1h, Dnm3, Ntmt2, Foxa2, Zfp982,
Cmah, Rps15, Hook3, Kdm1a, H2ac6, Prmt5, Asph, Ergic2, Or5b107, Man1a2, Nnmt, Mt-Cyb, Atp13a5, Kif4, Gm10509, Psmb3, Tax1bp1, Gm10800, Zc3h7b, Limk2, Brd2, Gadd45b, Atpaf1, Cldnd1, Sbds,
Scnn1b, Lgi1, Timm10, Appl2, Ptbp1, Ndp, Gm10722, Or5t15, Or51b6b, Ppid, Rbm17, Rpl7l1, Polr3e, Rpl34, Polq, Or4c113, Cdc42bpa, Mrps18b, Dimt1, Ap1g2, Bcs1l, Nsf, Map3k1, Renbp, Ddx19a,
Sema4d, Cox7a2, Cacnb2, Dock10, Rpl31, Mast2, Aifm2, Gm10718, Commd7, Ascl1, Sox9, Tbpl1, Alcam, Vmn2r7, Zfp583, Cd300c, Vsnl1, Or2b6, Calm3, Crisp3, Polr2a, Sphk2, Npsr1, Kat14, Cdk12,
Nxt2, Cp, Med16, Dcaf12l1, Igkv1-135, Crem, Fancc, Ighv1-84, Gm10717, Or8g20, Krtap26-1
